Organism: Mus musculus
Source: MSigDB 2026.2.Mm, Mammalian Phenotype Ontology

Members (14):
- Pcsk1 (proprotein convertase subtilisin/kexin type 1)
- Cckbr (cholecystokinin B receptor)
- Insm1 (insulinoma-associated 1)
- Usp22 (ubiquitin specific peptidase 22)
- Neurod1 (neurogenic differentiation 1)
- Nkx6-3 (NK6 homeobox 3)
- Pdx1 (pancreatic and duodenal homeobox 1)
- Tcf7l2 (transcription factor 7 like 2, T cell specific, HMG box)
- Myc (Myc proto-oncogene, bHLH transcription factor)
- Sav1 (salvador family WW domain containing 1)
- Atp4a (ATPase, H+/K+ exchanging, gastric, alpha polypeptide)
- Agr2 (anterior gradient 2)
- Cbfa2t2 (CBFA2/RUNX1 translocation partner 2)
- Gfra2 (glial cell line derived neurotrophic factor family receptor alpha 2)

Gene list: MP_ABNORMAL_ENTEROENDOCRINE_CELL_MORPHOLOGY
any structural anomaly of the various hormone- or neurotransmitter-secreting epithelial cells present throughout the mucosa of the digestive tract
Exact source: MP:0004141
